# Abdominal Migraine

Organism: Homo sapiens
Source: Harmonizome dataset DisGeNET Gene-Disease Associations
Set type: disease
Association: gene-disease associations curated from genetic association studies
Measurement: genetic association by data aggregation from genome-wide association and other genetic association studies

Genes (9):
TRPM8, TGFBR2, FHL5, PRDM16, LRP1, HTR2A, ESR1, SUGCT, CALCA

Link: https://www.disgenet.org/browser/0/1/0/C0270858
